negative regulation of interferon-alpha production
Gallus gallus, Gene Ontology annotations

Any process that stops, prevents, or reduces the frequency, rate, or extent of interferon-alpha production.

Identifier: GO:0032687
Synonyms: down regulation of interferon-alpha production; down-regulation of interferon-alpha production; downregulation of interferon-alpha production
Parent terms: is a negative regulation of type I interferon production; is a regulation of interferon-alpha production
Regulates: negatively regulates interferon-alpha production
Aspect: biological process
Evidence codes: IEA electronic annotation

Genes annotated directly (1):
- PTPRS (protein tyrosine phosphatase, receptor type S): involved in, IEA
